Organism: Homo sapiens
Source: Enrichr library DSigDB
Set type: genes related to a drug: targets, kinase assay hits, perturbation signatures and literature links
Resource: http://tanlab.ucdenver.edu/DSigDB/DSigDBv1.0/

Genes (79):
ARRB2, ARNT2, MTOR, IFNG, ALPP, IL7, COMT, MAPK3, TNF, ABCC3, AGT, ARRB1, REN, HSPA1L, CCL7, HMOX1, ADRB1, CASP1, TIMP4, APAF1, TIMP1, CASP7, CFTR, RYR2, PMAIP1,
MYBPC3, BCL2L1, HIF3A, HIF1AN, CCL17, NOS2, HSPA8, IL12B, BAK1, ADRB3, ITGAM, AHR, IL5RA, IL4, KCNQ1, HSPA2, CYP1A1, CCL3, SFN, SELL, CASP3, UCP3, TNFRSF1A, VDR, VEGFA,
REG3G, SELE, TGFB1, KCNE1, CXCL8, EGFR, MMP9, C3, GRK2, BCL2L11, IL1B, TP53, ABCB4, BAX, IL6, MAPK1, CBX1, TIMP3, IL1A, ADRB2, HSPA5, TFRC, CYP1A2, EHMT2, LEP,
FHL1, IL1RN, DRD3, FN1

Set: isoproterenol CTD 00006175
